Organism: Homo sapiens
Source: Rat Genome Database disease ontology annotations
Evidence codes: EXP inferred from experiment; IAGP association of genotype and phenotype; ISS sequence or structural similarity

Genes annotated directly (1):
- C3 (complement C3): EXP from CTD; IAGP from ClinVar; IAGP from OMIM; 27 more

Disease: complement component 3 deficiency
A complement deficiency that is characterized by deficiency of complement component 3 that increases susceptibility to infection and autoimmune diseases and has material basis in autosomal recessive inheritance of mutation in the C3 gene on chromosome 19p13.3, has symptom recurrent bacterial infections.
Identifier: DOID:8354
Synonyms: C3D; C3 deficiency; C3 deficiency, autosomal recessive; complement component 3 deficiency, autosomal recessive
Parent terms: is a complement deficiency
